# regulation of endoplasmic reticulum tubular network organization

Organism: Mus musculus
Source: Gene Ontology annotations
Aspect: biological process
Evidence codes: IEA electronic annotation; ISO sequence orthology; ISS sequence or structural similarity

Any process that modulates the frequency, rate or extent of endoplasmic reticulum tubular network organization.

Genes annotated directly (2):
- Arl6ip1 (ADP-ribosylation factor-like 6 interacting protein 1): involved in, IEA; ISO
- Tmem33 (transmembrane protein 33): involved in, ISS; IEA; ISO

Further genes annotated to more specific terms (3):
Lnpk Rab3gap1 Rab3gap2

Identifier: GO:1903371
Synonyms: regulation of endoplasmic reticulum tubular network organisation; regulation of ER tubular network organisation; regulation of ER tubular network organization
Parent terms: is a regulation of organelle organization
Regulates: regulates endoplasmic reticulum tubular network organization
Child terms with annotated genes: positive regulation of endoplasmic reticulum tubular network organization (3)
